# DROLOXIFENE

Organism: Homo sapiens
Source: DGIdb

Targets (6):
- IGFBP1 (insulin like growth factor binding protein 1): NCI
- SHBG (sex hormone binding globulin): NCI
- GSTP1 (glutathione S-transferase pi 1): NCI
- ESR2 (estrogen receptor 2): modulator; ChEMBL
- ABCC1 (ATP binding cassette subfamily C member 1 (ABCC1 blood group)): NCI
- ESR1 (estrogen receptor 1): modulator; ChEMBL
